Set: ATM
Species: Homo sapiens
Database: Harmonizome dataset PhosphoSitePlus Substrates of Kinases
Description: ATM serine/threonine kinase. The protein encoded by this gene belongs to the PI3/PI4-kinase family. This protein is an important cell cycle checkpoint kinase that phosphorylates; thus, it functions as a regulator of a wide variety of downstream proteins, including tumor suppressor proteins p53 and BRCA1, checkpoint kinase CHK2, checkpoint proteins RAD17 and RAD9, and DNA repair protein NBS1. This protein and the closely related kinase ATR are thought to be master controllers of cell cycle checkpoint signaling pathways that are required for cell response to DNA damage and for genome stability. Mutations in this gene are associated with ataxia telangiectasia, an autosomal recessive disorder. [provided by RefSeq, Aug 2010] (NCBI Entrez Gene Database, 472)
Link: http://www.ncbi.nlm.nih.gov/gene/472
Set type: kinase
Association: substrate-kinase associations from low-throughput or high-throughput phosphoproteomics data
Measurement: association by data aggregation

Genes (108):
HUWE1, TTC5, DAXX, NUSAP1, MRE11, SIAH1, TERF1, SYN1, MLLT1, ZNF148, COP1, KHSRP, BRCA1, FUS, MED1, TOPBP1, H2AX, GIT2, CHEK2, RAD50, ATF2, ZNF420, RNF20, AVEN, MEN1,
LAMTOR5, WRN, PTEN, SMARCA4, PPP1R2, RAD18, DBF4, CHD4, TP63, MCM3, E2F1, NBN, NKX3-1, UIMC1, MAD1L1, TP53, SMC3, PNKP, UBR5, EYA3, MDM4, TAOK1, SP1, ABL1, DYRK2,
SMC1A, RAD9A, PBRM1, FANCI, BAG6, IKBKG, NSD2, TRIM28, BUB1, USP28, HIF1A, RNF40, RFWD3, FANCD2, STK11, PRKDC, MDM2, RBBP8, USP15, APLF, NABP2, NHEJ1, VCP, XPA, AATF,
SLX4, RRM2B, C1QBP, ZBTB2, TDP1, MLH1, COPS3, ATM, MDC1, DCLRE1C, RIF1, PPP2R5C, USP10, NFAT5, FBXO31, TP53BP1, CHEK1, RPA2, SMAD1, CCDC6, DCK, RASSF1, EIF4EBP1, KDM2A, BLM,
TAOK3, CREB1, RAD17, CROCC, SMARCC2, EWSR1, USP34, EP300
